Organism: Candida dubliniensis CD36
Source: Gene Ontology annotations
Aspect: molecular function
Evidence codes: IEA electronic annotation

Genes annotated directly: enables, IEA (19):
- CCT2 (chaperonin-containing T-complex subunit)
- CCT3 (chaperonin-containing T-complex subunit)
- CCT5 (chaperonin-containing T-complex subunit)
- CCT6 (chaperonin-containing T-complex subunit)
- CCT7 (chaperonin-containing T-complex subunit)
- CCT8 (chaperonin-containing T-complex subunit)
- CD36_42650 (chaperonin-containing T-complex subunit)
- CD36_73680 (Hsp70 family ATPase)
- HSP60 (chaperone ATPase)
- HSP70 (Hsp70 family chaperone)
- HSP90 (Hsp90 family chaperone)
- KAR2 (Hsp70 family ATPase)
- LHS1 (Hsp70 family chaperone)
- MSI3 (adenyl-nucleotide exchange factor)
- SSA2 (Hsp70 family chaperone)
- SSB1 (Hsp70 family ATPase)
- SSC1 (Hsp70 family ATPase)
- SSZ1 (Ssz1p)
- TCP1 (chaperonin-containing T-complex alpha subunit)

GO term: ATP-dependent protein folding chaperone
Binding to a protein or a protein-containing complex to assist the protein folding process, driven by ATP hydrolysis.
Identifier: GO:0140662
Parent terms: is a protein folding chaperone; is a ATP-dependent activity
